neurodevelopmental disorder with progressive spasticity and brain white matter abnormalities
Homo sapiens, GenCC gene-disease validity submissions

Identifier: MONDO:0033613

Genes (2):
- GAD1 (glutamate decarboxylase 1): limited (autosomal recessive, Labcorp Genetics (formerly Invitae)) PMID:15571623 PMID:28454995
- HPDL (4-hydroxyphenylpyruvate dioxygenase like): moderate (autosomal recessive, Ambry Genetics); strong (autosomal recessive, Labcorp Genetics (formerly Invitae)) PMID:32707086 PMID:33188300; strong (autosomal recessive, G2P) PMID:32707086; strong (autosomal recessive, PanelApp Australia) PMID:32707086; 1 more
